Organism: Homo sapiens
Source: miEAA, miRTarBase mature

microRNAs (2):
hsa-miR-149-5p, hsa-miR-484

microRNA set: ZSWIM8
